# mitotic chromosome condensation

Organism: Macaca mulatta
Source: Gene Ontology annotations
Aspect: biological process
Evidence codes: IBA biological aspect of ancestor; IEA electronic annotation

The cell cycle process in which chromatin structure is compacted prior to and during mitosis in eukaryotic cells.

Genes annotated directly (7):
- SMC2 (structural maintenance of chromosomes 2): involved in, IBA; IEA
- AKAP8 (A-kinase anchoring protein 8): involved in, IBA
- TTN (titin): involved in, IEA
- NCAPG2 (non-SMC condensin II complex subunit G2): involved in, IEA
- NUSAP1 (nucleolar and spindle associated protein 1): involved in, IBA
- NCAPG (non-SMC condensin I complex subunit G): involved in, IBA; IEA
- AKAP8L (A-kinase anchoring protein 8 like): involved in, IBA; IEA

Genes annotated directly: involved in, IEA; IBA (5):
NCAPD3, NCAPH, NCAPD2, PHF13, SMC4

Identifier: GO:0007076
Parent terms: is a chromosome condensation; is a mitotic cell cycle process; part of mitotic sister chromatid segregation
